Organism: Escherichia coli K-12
Source: Gene Ontology annotations
Aspect: molecular function
Evidence codes: IBA biological aspect of ancestor; IDA direct assay; IEA electronic annotation

Genes annotated directly (4):
- fic (putative adenosine monophosphate--protein transferase Fic): enables, IEA
- selO (protein adenylyltransferase SelO): enables, IDA PMID:30270044; IEA; IBA
- thiF (sulfur carrier protein ThiS adenylyltransferase): enables, IDA PMID:15896804
- uspG (universal stress protein G): enables, IDA PMID:16460009

GO term: AMPylase activity
Catalysis of the reaction: ATP + protein = diphosphate + adenylyl-protein; mediates the addition of an adenylyl (adenosine 5'-monophosphate; AMP group) to L-serine, L-threonine, and L-tyrosine residues in target proteins.
Identifier: GO:0070733
Synonyms: adenosine monophosphate-protein transferase activity
Parent terms: is a adenylyltransferase activity
